KLF13 (KLF transcription factor 13)
Homo sapiens, ChEA3 tissue library, circulatory

Content: genes co-expressed with the factor in samples of this tissue

Co-expressed genes (299):
AGAP1, WNT11, SOCS7, SH3PXD2A, SNX30, PHLDB1, UNC5B, IQSEC1, ITGA11, ERC1, PTPN9, NDST1, ESYT2, ADCY7, KLHL21, ZNF275, ZHX3, SYTL5, PI16, TRAPPC10, SSC5D, FAM168A, ARHGEF17, CILP, GRIN2D,
PTPN21, SIM2, IL11, TSHZ3, ARHGEF40, C6orf89, ARHGAP35, DIP2C, NDRG1, MYO9B, SPRED2, SNX29, TNS1, RASL11B, TLN2, CYS1, ADAM12, CGB7, SMURF1, ZBTB47, PAN2, MPRIP, AEBP1, TEAD1, SNX33,
SRP68P3, DENND2B, SLC46A2, GLI2, DLG5, CHRD, ZMIZ1, KIAA1755, PKD1P1, GDF10, FBLN5, PKD1, DENND5A, ADAMTS2, NPAS4, EMILIN2, RP11-822E23.6, BCL9L, LEFTY2, NXPH4, MFAP3L, RGP1, MYO7B, FBXL22, PENK,
GSE1, ATP10A, USP35, LMCD1, PRKCA, COL1A1, COL6A3, HHIPL1, FERMT2, CLEC18B, CSDC2, TRAPPC12, SUN1, OR5P2, MEIS3P1, PLXNA1, MEOX1, KIF26B, FGFRL1, TSKU, DPYSL3, COL5A3, CDKN2B, PDPK1, CTB-60B18.15,
BACE1, CLCN5, ZXDC, CMTM4, SCNN1B, STXBP6, LRP1, CDH20, TBC1D20, KCNQ5, NXPE2, ALDH1L2, ADGRL2, TGFBI, MTMR3, EPHB3, LL0XNC01-116E7.4, FUT4, SLC1A4, CCN4, EVC, ITGB5, ZNF469, PKD2, TNRC18,
PIP5K1P1, TMEM131, CDC42EP4, RERE, SKI, CDK19, MICAL2, WDR37, LIMS2, KLC1, GAB2, KANK2, RP11-219A15.1, RIC1, OSMR, FBN1, PACS1, KRT79, CRY2, SETD7, ABL1, CREB3L1, NOTCH3, ABHD2, NAV1,
SPRY4, BLTP3A, FAM120B, SORCS2, CUX1, PIWIL4, CACNA1H, ARHGAP6, RP11-136C24.3, PALLD, LHFPL2, CLTCL1, ITPRIP, MECP2, HMGXB3, DBH, SLC6A9, NKAIN4, CYBRD1, EHBP1L1, BSN, SIDT2, CHGA, USP17L2, FZD8,
HGSNAT, NPIPA1, CGB1, SEC16B, LOX, SCMH1, VCAN, DCLK2, PCBP3, ANKFY1, LAMC1, SLC1A5, GPR107, ADCY6, ATP8B2, COL5A1, TMEM100, SPAG9, FNDC5, MRAS, ACVR1, OVCH2, KANSL3, ZNF318, LEMD3,
AZIN2, STK10, THBS2, RP11-958N24.1, BET1L, MTCL2, KCNC4, RHOBTB2, YAP1, GPAT4, FBXL21P, PXDN, CILP2, UBE2Q2P6, KY, CHSY1, COL6A2, PCSK9, ATRN, DLC1, LRCH1, GRM1, AL513122.2, HECTD4, TTC7A,
PCDHGB5, AC138969.4, MTCO2P15, EHD3, MXRA8, PPIAP32, TMEM215, NKX2-2, SALL4P1, MRTFA, CCDC8, RPE65, NFIX, OR10AH1P, DPY19L3, CYTH3, RP11-390G14.1, DYNLL2, DCTN4, FOXO3, TMTC1, COL1A2, PCDHGC3, RP11-589M4.4, COL6A1,
RP11-48O20.5, CCDC149, HIC1, TIMP2, DACT1, FOXJ2, OBSL1, MAGI3, GLIS1, EPS8, RIMS4, SOWAHC, SLC30A10, MTF1, FBXW8, DACT3, LL0XNC01-116E7.1, ENTPD4, CICP14, SIPA1L2, BAIAP2L2, RRBP1, SMAD6, DIP2B, SYNE1,
RUSC2, NPC1, SLC37A3, SLC36A1, VWA1, MEIS3P2, CNOT6LP1, IL17RA, LHX2, ST6GALNAC2, FBLN2, LTBP1, USP32, PLEC, BMP1, VPS39, HCG4, RP11-240B13.2, HIGD1AP16, SLC49A3, THPO, VASN, RFPL1, ALG1L11P
